iModulon: Uncharacterized-4 iModulon
Species: Pseudomonas aeruginosa PAO1
Database: iModulonDB, dataset precise364
Category: Uncharacterized
Method: independent component analysis of an RNA expression compendium
Expression variance explained: 0.10%

Member genes:
- PA0223: dihydrodipicolinate synthetase [Amino acid transport and metabolism]
- PA0224: class II aldolase/adducin domain-containing protein [Carbohydrate transport and metabolism]
- PA0225: transcriptional regulator [Transcription]
- nosZ (PA3392): nitrous-oxide reductase [Energy production and conversion]
- PA4121: hypothetical protein [Secondary metabolites biosynthesis, transport, and catabolism]
- PA4122: hypothetical protein [Secondary metabolites biosynthesis, transport, and catabolism]
- hpcC (PA4123): 5-carboxy-2-hydroxymuconate semialdehyde dehydrogenase [Energy production and conversion]
